Organism: Homo sapiens
Source: Enrichr library Virus-Host PPI P-HIPSTer 2020
Set type: human proteins that interact, or are predicted to interact, with a virus or viral protein
Resource: http://phipster.org/

Genes (20):
- APP (amyloid beta precursor protein)
- ATM (ATM serine/threonine kinase)
- BAG3 (BAG cochaperone 3)
- BRCA1 (BRCA1 DNA repair associated)
- CTNNB1 (catenin beta 1)
- GRB2 (growth factor receptor bound protein 2)
- MDM2 (MDM2 proto-oncogene)
- SFN (stratifin)
- SRC (SRC proto-oncogene, non-receptor tyrosine kinase)
- STAT1 (signal transducer and activator of transcription 1)
- STAT3 (signal transducer and activator of transcription 3)
- UBC (ubiquitin C)
- UBD (ubiquitin like modifier D)
- VARS1 (valyl-tRNA synthetase 1)
- YWHAB (tyrosine 3-monooxygenase/tryptophan 5-monooxygenase activation protein beta)
- YWHAE (tyrosine 3-monooxygenase/tryptophan 5-monooxygenase activation protein epsilon)
- YWHAG (tyrosine 3-monooxygenase/tryptophan 5-monooxygenase activation protein gamma)
- YWHAH (tyrosine 3-monooxygenase/tryptophan 5-monooxygenase activation protein eta)
- YWHAQ (tyrosine 3-monooxygenase/tryptophan 5-monooxygenase activation protein theta)
- YWHAZ (tyrosine 3-monooxygenase/tryptophan 5-monooxygenase activation protein zeta)

Gene set: Human mastadenovirus C capsid protein precursor pVI (gene: L3)
